PMC3985196-317853.f1.pdf-41-SMAD9 SMAD9
Homo sapiens, Enrichr library Rummagene transcription factors

Study: PMC3985196
Set type: gene sets mined from supplementary tables of open-access papers
Resource: https://rummagene.com/

Genes (40):
- RRAGD (Ras related GTP binding D)
- CDON (cell adhesion associated, oncogene regulated)
- TRPS1 (transcriptional repressor GATA binding 1)
- SPDL1 (spindle apparatus coiled-coil protein 1)
- FRMD4A (FERM domain containing 4A)
- MSI2 (musashi RNA binding protein 2)
- WNK3 (WNK lysine deficient protein kinase 3)
- MMP14 (matrix metallopeptidase 14)
- TMEM65 (transmembrane protein 65)
- SHTN1 (shootin 1)
- KIAA1549L (KIAA1549 like)
- HIVEP2 (HIVEP zinc finger 2)
- ARHGEF5 (Rho guanine nucleotide exchange factor 5)
- C2CD2 (C2 calcium dependent domain containing 2)
- SNRNP25 (small nuclear ribonucleoprotein U11/U12 subunit 25)
- PALMD (palmdelphin)
- IGSF6 (immunoglobulin superfamily member 6)
- C1QTNF3 (C1q and TNF related 3)
- IRX5 (iroquois homeobox 5)
- CFAP418 (cilia and flagella associated protein 418)
- FLNB (filamin B)
- ULK2 (unc-51 like autophagy activating kinase 2)
- FAT1 (FAT atypical cadherin 1)
- ADAMTS3 (ADAM metallopeptidase with thrombospondin type 1 motif 3)
- MAP4K4 (mitogen-activated protein kinase kinase kinase kinase 4)
- TLR6 (toll like receptor 6)
- TMEM108 (transmembrane protein 108)
- EPHX4 (epoxide hydrolase 4)
- PHGDH (phosphoglycerate dehydrogenase)
- CHML (CHM like Rab escort protein)
- ACSF2 (acyl-CoA synthetase family member 2)
- ATP9A (ATPase phospholipid transporting 9A)
- HMCN1 (hemicentin 1)
- TRIM61 (tripartite motif containing 61)
- PSD3 (pleckstrin and Sec7 domain containing 3)
- GET1 (guided entry of tail-anchored proteins factor 1)
- UGCG (UDP-glucose ceramide glucosyltransferase)
- CD82 (CD82 molecule)
- ADAMTS6 (ADAM metallopeptidase with thrombospondin type 1 motif 6)
- HERC4 (HECT and RLD domain containing E3 ubiquitin protein ligase 4)
